muscle cell development
Mus musculus, Gene Ontology annotations

The process whose specific outcome is the progression of a muscle cell over time, from its formation to the mature structure. Muscle cell development does not include the steps involved in committing an unspecified cell to the muscle cell fate.

Identifier: GO:0055001
Synonyms: muscle fiber development; muscle fibre development; myofiber development; myofibre development
Parent terms: is a cell development; part of muscle cell differentiation
Child terms with annotated genes: T-tubule organization (8); striated muscle cell development (165); vascular associated smooth muscle cell development (13)
Aspect: biological process
Evidence codes: IBA biological aspect of ancestor; IDA direct assay; IEA electronic annotation; IGI genetic interaction; IMP mutant phenotype; ISO sequence orthology; ISS sequence or structural similarity

Genes annotated directly (32):
- Afg3l2 (AFG3-like AAA ATPase 2): acts upstream of or within, IMP (occurs in muscle cell; occurs in gastrocnemius muscle) PMID:2917690
- Arpin (actin-related protein 2/3 complex inhibitor): acts upstream of or within, ISS (occurs in actomyosin) PMID:39298260
- Cacna1s (calcium channel, voltage-dependent, L type, alpha 1S subunit): acts upstream of or within, IMP PMID:5041196
- Cacna2d2 (calcium channel, voltage-dependent, alpha 2/delta subunit 2): acts upstream of or within, IMP PMID:17320843
- Cacnb4 (calcium channel, voltage-dependent, beta 4 subunit): acts upstream of or within, IMP PMID:17320843
- Capzb (capping actin protein of muscle Z-line subunit beta): acts upstream of or within, IMP (occurs in heart) PMID:10601341
- Chrnb1 (cholinergic receptor nicotinic beta 1 subunit): involved in, IEA; ISO
- Col6a1 (collagen, type VI, alpha 1): acts upstream of or within, IMP PMID:20716577; IMP PMID:28043812
- Comp (cartilage oligomeric matrix protein): acts upstream of or within, IMP PMID:19808781; IMP PMID:24312420
- Dmd (dystrophin, muscular dystrophy): acts upstream of or within, IMP PMID:20716577; IGI with Uchl1 PMID:8007658 | involved in, IBA
- Dysf (dysferlin): acts upstream of or within, IGI with Myof PMID:24177035; IMP PMID:24177035; IMP PMID:24685690
- Flnc (filamin C, gamma): involved in, IDA PMID:16914736
- Kdm1a (lysine (K)-specific demethylase 1A): involved in, IMP PMID:20833138
- Lox (lysyl oxidase): acts upstream of or within, IMP PMID:25715398
- Mef2a (myocyte enhancer factor 2A): involved in, IMP PMID:12379849
- Megf10 (multiple EGF-like-domains 10): involved in, ISS; IEA; ISO
- Mir208a (microRNA 208a): acts upstream of or within, IMP PMID:19922871
- Mir208b (microRNA 208b): acts upstream of or within, IMP PMID:19922871
- Mir351 (microRNA 351): involved in, IDA PMID:30216112; IMP PMID:30216112
- Mir499 (microRNA 499): acts upstream of or within, IMP PMID:19922871
- Myl2 (myosin, light polypeptide 2, regulatory, cardiac, slow): acts upstream of or within, IGI with Slc8a1 PMID:15308581
- Myof (myoferlin): acts upstream of or within, IGI with Dysf PMID:24177035
- Nfatc3 (nuclear factor of activated T cells, cytoplasmic, calcineurin dependent 3): acts upstream of or within, IGI with Nfatc4 (occurs in cardiovascular system; results in development of vascular associated smooth muscle cell) PMID:11439183; IGI with Nfatc4 (occurs in extraembryonic vascular system; results in development of vascular associated smooth muscle cell) PMID:11439183
- Nfatc4 (nuclear factor of activated T cells, cytoplasmic, calcineurin dependent 4): acts upstream of or within, IGI with Nfatc3 (occurs in cardiovascular system; results in development of vascular associated smooth muscle cell) PMID:11439183; IGI with Nfatc3 (occurs in extraembryonic vascular system; results in development of vascular associated smooth muscle cell) PMID:11439183
- Pmp22 (peripheral myelin protein 22): acts upstream of or within, IMP PMID:28108290
- Ptcd2 (pentatricopeptide repeat domain 2): acts upstream of or within, IMP PMID:18729827
- Sgcb (sarcoglycan, beta (dystrophin-associated glycoprotein)): acts upstream of or within, IMP PMID:10678176
- Slc8a1 (solute carrier family 8 (sodium/calcium exchanger), member 1): acts upstream of or within, IGI with Myl2 PMID:15308581
- Tmtc3 (transmembrane and tetratricopeptide repeat containing 3): acts upstream of or within, IMP PMID:21956870
- Uchl1 (ubiquitin carboxy-terminal hydrolase L1): acts upstream of or within, IGI with Dmd PMID:8007658
- Wfikkn1 (WAP, FS, Ig, KU, and NTR-containing protein 1): acts upstream of or within, IMP PMID:24019467 | involved in, IEA
- Wfikkn2 (WAP, follistatin/kazal, immunoglobulin, kunitz and netrin domain containing 2): acts upstream of or within, IMP PMID:24019467 | involved in, IEA

Genes annotated directly: involved in, IBA (8):
Actn1 Actn2 Actn3 Actn4 Dag1 Scube1 Scube2 Scube3

Further genes annotated to more specific terms (167):
Acta1, Actc1, Actg1, Adm, Adprhl1, Adra1a, Adra1b, Agt, Agtr2, Akap13, Alpk2, Alpk3, Ang2, Ank2, Ark2n, Asb2, Atg5, Atg7, Atp2a2, Bin1, Bin3, Bmp10, Bmpr1a, Camk2d, Capn3,
Casq1, Casq2, Cav2, Cav3, Cavin4, Ccnb1, Cdk1, Cfl2, Cflar, Cntnap1, Cntnap2, Csrp1, Csrp2, Csrp3, Ctcf, Cxadr, Dcaf8, Dicer1, Dner, Ednra, Efemp2, Eng, Fer1l5, Fhl2, Fhod3,
Flii, Gata4, Gpx1, Gsk3b, Hdac2, Hes1, Hey2, Hnrnpu, Homer1, Igf1, Isl1, Itgb1, Kel, Klhl40, Klhl41, Krt19, Krt8, Large1, Ldb3, Lmna, Lmod1, Lmod2, Lmod3, Lrrc10, Maml1,
Map2k4, Meis1, Met, Mtor, Mybpc1, Mybpc2, Mybpc3, Mybph, Myh10, Myh11, Myh6, Myl9, Mylk3, Mylk4, Myo18b, Myocd, Myod1, Myog, Myom1, Myom2, Myom3, Myorg, Myoz1, Myoz2, Myoz3,
Mypn, Naglu, Neb, Nebl, Neurl2, Nfatc2, Nkx2-5, Nkx2-6, Notch1, Nppa, Nrap, P2rx2, Pbrm1, Pdgfra, Pdgfrb, Pdlim5, Pgm5, Pitx2, Plec, Popdc1, Popdc2, Ppp3ca, Ppp3cb, Prickle1, Prkar1a,
Prkg1, Prox1, Ramp2, Rcan1, Ryr1, Sdc1, Selenon, Sgcd, Shox2, Six4, Ski, Smad6, Smo, Smyd3, Sorbs2, Speg, Spg11, Srf, Stac3, Synpo2l, Sypl2, Tbx18, Tbx3, Tbx5, Tcap,
Tmem182, Tmod1, Tmod2, Tmod3, Tmod4, Tnnt1, Tnnt2, Tnnt3, Tpm1, Trim63, Ttn, Vegfa, Wdr1, Wnt10b, Xirp1, Xk, Zmpste24
